E-3179
Homo sapiens, Harmonizome dataset HMDB Metabolites of Enzymes

Link: http://www.hmdb.ca/metabolites/HMDB13846
Set type: metabolite
Association: protein-metabolite associations by manual literature curation
Measurement: association by literature curation

Genes (14):
- ABCB1 (ATP binding cassette subfamily B member 1)
- AGTR1 (angiotensin II receptor type 1)
- CYP1A2 (cytochrome P450 family 1 subfamily A member 2)
- CYP2C19 (cytochrome P450 family 2 subfamily C member 19)
- CYP2C8 (cytochrome P450 family 2 subfamily C member 8)
- CYP2C9 (cytochrome P450 family 2 subfamily C member 9)
- CYP3A4 (cytochrome P450 family 3 subfamily A member 4)
- CYP3A5 (cytochrome P450 family 3 subfamily A member 5)
- SLC22A6 (solute carrier family 22 member 6)
- UGT1A1 (UDP glucuronosyltransferase family 1 member A1)
- UGT1A10 (UDP glucuronosyltransferase family 1 member A10)
- UGT1A3 (UDP glucuronosyltransferase family 1 member A3)
- UGT2B17 (UDP glucuronosyltransferase family 2 member B17)
- UGT2B7 (UDP glucuronosyltransferase family 2 member B7)
